Organism: Drosophila melanogaster
Source: FlyBase phenotype annotations (phenotypic class, or the anatomical structure affected)

Genes whose perturbation gives this phenotype (1):
- mud (mushroom body defect): mud<2> PMID:8313986

Phenotype: abdominal 3 neuroblast NB3-5
Any neuroblast NB3-5 (FBbt:00001375) that is part of some abdominal segment 3 (FBbt:00000024).
Identifier: FBbt:00003599
Synonyms: A3 neuroblast 9; A3 neuroblast NB3-5; abdominal 3 dorso-lateral neuroblast; abdominal 3 neuroblast 9; abdominal 3 neuroblast NB3-5; neuroblast 9 of abdominal segment 3
Parent terms: is a abdominal neuroblast NB3-5; is a anterior abdominal neuroblast; part of abdominal segment 3
